Gene list: membrane raft
Species: Homo sapiens
Database: Harmonizome dataset GO Cellular Component Annotations 2025
Description: Any of the small (10-200 nm), heterogeneous, highly dynamic, sterol- and sphingolipid-enriched membrane domains that compartmentalize cellular processes. Small rafts can sometimes be stabilized to form larger platforms through protein-protein and protein-lipid interactions. (Gene Ontology, GO_0045121)
Link: http://amigo.geneontology.org/amigo/term/GO:0045121
Set type: cellular component
Association: gene-cellular component associations from curated gene annotations
Measurement: association by literature curation

Genes (172):
ABCA1, ABCG2, ACD, ACE2, ADAM17, ADCY2, ADCY8, ADD2, AHNAK, AKAP5, ANGPT1, ANXA13, ANXA2, APP, ARC, ARID3A, ARID3C, ASAH2, ATP1A4, ATP2B4, BTK, CAPN2, CARD11, CAV1, CAV2,
CAV3, CAVIN1, CAVIN2, CBL, CD177, CD226, CD24, CD36, CD4, CD48, CD55, CD79A, CD8A, CHRFAM7A, CHRNA3, CHRNB2, CLIP3, CLN3, CLN6, CORIN, CR1, CRIPTO3, CTSD, CXADR, DLC1,
DLL1, DMD, EEIG1, EGFR, ERLIN1, ERLIN2, EZR, FAIM2, FASN, FLOT1, FURIN, FYB2, FYN, GAB2, GHSR, GJA1, GP6, GPC1, GPM6B, GPRC5B, HYAL2, IL6ST, ITGAM, ITGB1, ITGB2,
ITLN1, JAK2, KCNA5, KCND2, KCNE3, KCNQ1, KDR, LAMTOR1, LAX1, LCK, LCP2, LDHB, LYN, LYPD4, MAL2, MALL, MAPT, MLC1, MMAB, MMACHC, MMP12, MS4A1, MS4A4A, MYADM, MYO1E,
NANOS1, NDUFA2, NFAM1, NPHS2, NTSR1, ORAI1, P2RX1, PAG1, PDPN, PGK1, PI4K2A, PIKFYVE, PLCG2, PLPP1, PLPP3, PLSCR1, PPP2CA, PPP2R1B, PPT1, PRKAR1A, PRKAR2A, PRKCA, PRNP, PROM2, PRTN3,
PSEN1, PTPRC, RAP1B, RAP2B, RFTN1, RIT2, RTN4R, RTN4RL2, S100A10, SDCBP, SELE, SELPLG, SERPINH1, SHH, SKAP1, SLC1A2, SLC39A6, SLC6A3, SLC6A4, SLC7A8, SLC9A1, SORBS1, SPNS1, SRC, STIM1,
STOM, STOML2, STX12, SULF1, TEK, TEX101, TGFBR1, TGFBR2, THY1, TIRAP, TLR1, TLR2, TLR6, TNF, TNFRSF10A, TNFRSF11A, TNFRSF1A, TNFRSF1B, TREM2, VCL, VDAC2, ZAP70
